Organism: Homo sapiens
Source: ChEA3 tissue library, urinary
Content: genes co-expressed with the factor in samples of this tissue

Co-expressed genes (300):
ZNF716, CRX, ZBTB8B, MORN3, TSLIG3C, ZNF674, RP11-570L14.1, OPRD1, ZNF169, CTRC, ZNF556, SAG, FCRL2, GFI1B, CTD-2521M24.4, AC111200.2, RP11-586D19.1, ZNF70, IZUMO2, FBXL18, CFAP97D1, C5AR2, MTND2P12, ZNF483, FAM221A,
TERB1, BEND2, ZNF793, HMGB1P8, FRRS1L, ZNF843, ZBTB25, BCL2L14, RAD51D, BCAS4, AP4S1, CACNA1A, TLCD2, ZNF273, TBC1D27P, TCEANC2, CEACAM8, KCNA7, RP4-701O16.5, TAF8, ZNF382, TMEM239, RP11-286N22.8, SVOP, DRAXIN,
RP11-77H9.1, RP11-270M14.1, CASP16P, HINFP, ATCAY, CNBD2, CA6, TSSC2, C1orf167, TLCD3B, PCDHA9, NLRP12, ZNF829, ADGRD2, DNAAF1, PTGES3L, MTO1, P2RX5-TAX1BP3, OR7D2, DAND5, DHODH, MRPS17P1, SPN, SLC36A3, HAMP,
MDS2, WDR31, CCDC38, NKAP, C2orf81, LCTL, XPNPEP3, ZNF90P3, MPLKIP, SLC19A4P, CA5A, AMD1P4, IRGQ, CTB-134H23.3, RP11-307A17.2, FCAR, AL354828.1, SPATA21, AC083899.1, TCF23, METTL21A, PDCD6IPP2, ZBTB8A, RPS6KA5, CHST12,
RNFT2, STKLD1, PSPN, LRTOMT, FAAP24, EFCAB11, SLC5A5, PAAF1, RP5-961K14.2, CCL16, ABHD1, RPS6P20, FUT1, AC074019.2, COX6B2, BNIP3P28, RBM22P2, RP13-130D24.1, RP5-859M6.1, CDHR4, DNAJC5B, FAM227A, USHBP1, TRPC5, FLJ42102,
LA16C-431H6.6, AC105339.1, NANOGP1, IBA57, ZNF383, MPIG6B, FBXO48, CEP76, SLC24A4, CIBAR1P2, GABPB2, LRRD1, ZNF766, GOSR1, SLC26A8, RP11-2I17.1, AACS, CACNG8, CCDC27, DNAH2, GPR82, RP11-44F14.1, PDE12, ZNF891, TCEANC,
KIR3DX1, BRDT, MS4A10, DDX25, ELOCP33, ATP6V0A2, OR51E2, PRR23C, ZNF557, HOATZ, GMEB1, AL353898.1, RP11-266L9.1, CHST6, PANO1, ASB18, ATP1B4, CYP3A43, NPFFR1, CTD-2547L16.3, ZIM3, ZNF8, RP11-809N15.3, AP006285.1, AP006285.2,
GRM6, IZUMO1, CTD-3105H18.14, PXMP4, A1BG, ZDHHC24, CSF2RA, KCNJ14, AP1M1, ARL11, INPP5B, RILPL1, ZNF347, GPR12, RP11-1016B18.1, STRC, LPO, IARS2P1, GTF2IP11, ZC3H12D, PRLHR, PRSS40A, TSPAN10, ABC7-42404400C24.1, OPA3,
DNAAF6, NANOG, DFFB, MYCBPAP, ZNF774, TMEM192, MAPKAPK5, CTC-539A10.7, TRIM73, TMEM266, AP5S1, DMBT1L1, SLC25A16, GFOD2, CIMIP5, TMEM68, SPRED3, PNLIPRP1, SLC60A2, WFDC8, ZNF713, MTND4P30, PRR27, CABP4, ZKSCAN3,
KLHL33, TRAPPC2, SV2C, AGO3, DMC1, CYP2B7P, PCBD2, FRMPD3, NOS2P3, ZNF568, DZANK1, RP11-111M22.2, STMND1, OTUD6A, PABIR3, CD300LG, PRXL2C, PMCHL1, NIM1K, SCAI, SH2D3A, DUSP28, LINC02210, RASGRP3, MS4A4E,
SPP2, IL12RB1, RP11-229P13.2, EIF3EP2, TRUB2, ZNF765, SYT5, ZNF490, FAM9C, C17orf75, ATP1A4, ZNF329, AC016712.1, TBXA2R, COX18, SLC27A5, DNAL1, UQCRHL, IL40, SPIB, MTPAP, SLC52A1, RDH13, KRT42P, FUT2,
TYW5, TTLL10, ZNF445, SLC13A5, SSTR2, CEP43, RP1-34L19.1, ZSCAN22, IDO2, TRIM72, HEMK1, HNRNPA1P54, MTND1P10, YWHAQP5, WDR97, RP11-483G21.3, SCAND2P, ZNF554, ABCB9, ZNF431, CFAP107, MSS51, CTCFL, METTL2B, SYNPO2L

Transcription factor: ZBTB3 (zinc finger and BTB domain containing 3)
